Organism: Escherichia coli K-12
Source: Gene Ontology annotations
Aspect: biological process
Evidence codes: IDA direct assay

Genes annotated directly (1):
- fucO (L-1,2-propanediol oxidoreductase): acts upstream of or within, IDA PMID:9851711

GO term: glycol catabolic process
The chemical reactions and pathways resulting in the breakdown of glycol, a diol in which the two hydroxy groups are on different carbon atoms, usually but not necessarily adjacent.
Identifier: GO:0042846
Synonyms: glycol breakdown; glycol catabolism; glycol degradation
Parent terms: is a diol catabolic process; is a glycol metabolic process
